# BCOR complex

Organism: Mus musculus
Source: Gene Ontology annotations
Aspect: cellular component
Evidence codes: IEA electronic annotation; ISO sequence orthology

A protein-containing complex that monoubiquitinates histone H2A on K119, thus it facilitates the maintenance of the transcriptionally repressive state of some genes, such as BCL6. It consists of the corepressor BCOR or BCORL1, a Polycomb group (PcG) and a SCF ubiquitin ligase subcomplexes. In mammals, the core subunits of the complex include the PcG and PcG-associated proteins NSPC1, RING1, RNF2, and RYBP and the components of the SCF ubiquitin ligase, SKP1, and FBXL10.

Genes annotated directly (1):
- Bcor (BCL6 interacting corepressor): part of, IEA; ISO

Identifier: GO:0140261
Synonyms: BCL6 corepressor (BCOR) complex; BCOR/BCORL1 complex; non-canonical BCOR-PRC1.1 complex; non-canonical PRC1-BCOR complex; PRC1.1 complex
Parent terms: is a nuclear ubiquitin ligase complex
